Disease: protein-energy malnutrition
Species: Danio rerio
Database: Alliance of Genome Resources disease annotations
Description: A nutritional deficiency disease that is characterized by inadequate dietary protein and calories, which can have profound systemic effects including decreased metabolism, altered tissue distribution, compromised immunity, and impaired growth, and has material basis in dietary deprivation.
Identifier: DOID:11801
Synonyms: protein calorie malnutrition; protein-energy malnutritions
Parent terms: is a nutritional deficiency disease; is a Protein Deficiency
Evidence codes: IEA electronic annotation

Associated genes (5):
- btg1 (BTG anti-proliferation factor 1): marker via orthology, IEA based on Btg1 (Rno)
- cox4i1 (cytochrome c oxidase subunit 4I1): marker via orthology, IEA based on Cox4i1 (Rno)
- cyp19a1a (cytochrome P450 family 19 subfamily A member 1a): marker via orthology, IEA based on Cyp19a1 (Rno)
- cyp19a1b (cytochrome P450 family 19 subfamily A member 1b): marker via orthology, IEA based on Cyp19a1 (Rno)
- lipca (lipase C, hepatic type a): implicated via orthology, IEA based on Lipc (Rno)
